DDX1 as a regulatory component of the Drosha microprocessor
Homo sapiens, Harmonizome dataset WikiPathways Pathways 2024

Link: https://www.wikipathways.org/pathways/WP2942.html
Set type: pathway
Association: protein-pathway associations from curated pathways
Measurement: association by literature curation

Genes (7):
DROSHA, DDX1, NBN, ATM, MRE11, DGCR8, RAD50
